GO term: xenobiotic transport
Species: Canis lupus familiaris
Database: Gene Ontology annotations
Description: The directed movement of a xenobiotic into, out of or within a cell, or between cells, by means of some agent such as a transporter or pore. A xenobiotic is a compound foreign to the organism exposed to it. It may be synthesized by another organism (like ampicilin) or it can be a synthetic chemical.
Identifier: GO:0042908
Parent terms: is a transport
Child terms with annotated genes: xenobiotic transmembrane transport (8); xenobiotic export from cell (7); xenobiotic transport across blood-brain barrier (2)
Aspect: biological process
Evidence codes: IBA biological aspect of ancestor; IEA electronic annotation

Genes annotated directly (1):
- ABCC1 (ATP binding cassette subfamily C member 1): involved in, IBA; IEA

Genes annotated directly: involved in, IEA (18):
ABCA8, ABCB5, ABCC10, ABCC11, ABCC13, ABCC3, ABCC4, ABCC5, ABCG2, GJA1, SLC17A3, SLC22A1, SLC22A2, SLC22A3, SLC22A6, SLC31A1, SLC47A1, SLC7A5

Further genes annotated to more specific terms (9):
- ABCB1 (ATP binding cassette subfamily B member 1)
- ABCB11 (ATP binding cassette subfamily B member 11)
- ABCC2 (ATP binding cassette subfamily C member 2)
- ALDH3A2 (aldehyde dehydrogenase 3 family member A2)
- ATP8B1 (ATPase phospholipid transporting 8B1)
- ATRAID (all-trans retinoic acid induced differentiation factor)
- RALBP1 (ralA binding protein 1)
- SLC37A3 (solute carrier family 37 member 3)
- SLC47A2 (solute carrier family 47 member 2)
